telomere length: decreased
Nakaseomyces glabratus CBS 138, Candida Genome Database phenotype annotations

The average length of telomeres.

Genes whose perturbation gives this phenotype (2):
- YKU70 (ATP-dependent DNA helicase YKU70): null, haploid, classical genetics PMID:18836091
- YKU80 (ATP-dependent DNA helicase YKU80): null, haploid, classical genetics PMID:18836091
